Curated Gene Ontology annotations of one organism
Evidence codes: ISS sequence or structural similarity

glycerol kinase activity (molecular function, GO:0004370)
- glpK (Glycerol kinase): enables, ISS

glycerol metabolic process (biological process, GO:0006071)
- glpK: involved in, ISS

Organism: Bacillus cereus 03BB102
